mitochondrial permeability transition pore complex
Homo sapiens, Harmonizome dataset COMPARTMENTS Text-mining Protein Localization Evidence Scores

A protein complex that connects the inner and outer membranes of animal mitochondria and acts as a pore that can open transiently to allow free diffusion of solutes between the mitochondrial matrix and the cytosol. The pore complex is formed of the voltage-dependent anion channel (VDAC), the adenine nucleotide translocase (ANT) and cyclophilin-D (CyP-D). (Gene Ontology, GO_0005757)

Set type: cellular component
Association: protein-cellular component associations from automated text-mining of biomedical literature
Measurement: association by text-mining

Genes (127):
PPIF BAX CASP3 GSK3B CASP9 AIFM1 HK2 AKT1 VDAC1 BCL2L1 TSPO BNIP3 FCF1 SOD2 SLC25A4 COL6A1 CASP8 BCL2 CAT SLC25A6 CAMK2N2 TUSC2 ATP5PO PARP1 TP53
RBM41 MFN2 NOS3 DIABLO SLC9A1 FKBP9 FKBP6 FKBP7 FKBP3 PPIG BCL2L11 ANXA5 HK1 ENDOG DNTT CABIN1 KNG1 DNM1L FKBP10 SIRT3 ACO2 RCAN1 STAT3 MFN1 FKBP5
FKBP2 JUN CSNK1A1 RHOD ASPG MAPK3 HINT2 TYRL GPD1L ELK1 SPATA21 RPS6KB1 SLC8A1 MTNR1A MX2 ADORA1 DECR1 COL15A1 COL6A3 SPR MAP2K1 DNAJC15 DNAH8 CERS6 COL18A1
ITPR3 IK VDAC3 PTEN CS APAF1 ITPR1 HSPA9 MAPK8 OGT COQ4 PTS PAOX PINK1 FKBP4 CERS5 COQ6 MTOR OPA1 PLA2G1B TNF SDHA RPS6 CERS1 MRPL49
BNIP3L MGAM SLC25A31 CASP2 PPIA ANO6 AP1G1 INS VDAC2 GPX1 SIRT4 HMOX1 GSTM2 IGLV2-8 RPS6KA1 HADHA ATIC NAV1 ALDH2 SLC8B1 DDIT3 PTK2B GRIN3A MAOB NAMPT
MICU1 GPX5
